Temporal_lobe (part 2 of 3)
Homo sapiens, Enrichr library Jensen TISSUES

Set type: genes or proteins expressed in a tissue or cell type
Resource: http://tissues.jensenlab.org/

Genes, continued:
GOLPH3, GOLPH3L, GON4L, GOPC, GORASP1, GORASP2, GOSR1, GOT1, GOT2, GP5, GP9, GPAA1, GPALPP1, GPAT2, GPAT4, GPATCH1, GPATCH11, GPATCH2L, GPATCH4, GPBP1, GPBP1L1, GPC1, GPD1, GPD1L, GPD2,
GPER1, GPHN, GPI, GPM6A, GPM6B, GPN1, GPN2, GPN3, GPNMB, GPR101, GPR107, GPR108, GPR12, GPR137, GPR137B, GPR137C, GPR141, GPR146, GPR153, GPR155, GPR158, GPR176, GPR22, GPR27, GPR3,
GPR37, GPR4, GPR61, GPR75, GPR83, GPR84, GPR85, GPRASP1, GPRASP2, GPRASP3, GPRC5B, GPRIN1, GPRIN3, GPS1, GPS2, GPSM1, GPT, GPT2, GRAMD1A, GRAMD1B, GRAMD1C, GRAMD2B, GRAMD4, GRB10, GRB2,
GREB1, GREM1, GREM2, GRHPR, GRIA1, GRIA2, GRIA3, GRIA4, GRID1, GRIK1, GRIK2, GRIK3, GRIK5, GRIN1, GRIN2A, GRIN2B, GRIN2C, GRIN2D, GRIN3A, GRINA, GRIPAP1, GRK2, GRK3, GRK6, GRM2,
GRM3, GRM5, GRM6, GRN, GRPEL1, GRPEL2, GRPR, GRSF1, GSC2, GSK3A, GSK3B, GSKIP, GSN, GSPT1, GSR, GSS, GSTA4, GSTM2, GSTM4, GSTM5, GSTO1, GSTP1, GSTT1, GSTT2, GSTZ1,
GTF2A1, GTF2B, GTF2F1, GTF2F2, GTF2H1, GTF2H3, GTF2H4, GTF3A, GTF3C1, GTF3C2, GTF3C4, GTF3C5, GTF3C6, GTPBP1, GTPBP10, GTPBP2, GTPBP4, GUCD1, GUCY1A1, GUCY1A2, GUCY1B1, GUF1, GUK1, GULP1, GYG1,
GYS1, GZF1, H0Y5Z1, H1-1, H1-4, H2AC12, H2AC21, H2AC25, H2AZ1, H2AZ2, H2BC26, H2BC3, H3-3B, H3BPU6, H3C1, H3C14, H4C11, H4C3, H4C9, HABP4, HACD3, HACE1, HACL2, HADH, HADHA,
HADHB, HAGH, HAGHL, HAPLN2, HARBI1, HARS1, HARS2, HAS3, HAUS1, HAUS2, HAX1, HBA2, HBB, HBG2, HBP1, HBS1L, HBZ, HCCS, HCFC1, HCFC1R1, HCFC2, HCN1, HCN2, HCRT, HDAC1,
HDAC11, HDAC2, HDAC3, HDAC4, HDAC5, HDAC9, HDDC2, HDGF, HDGFL1, HDHD2, HDHD3, HDHD5, HDLBP, HDX, HEATR5A, HEATR5B, HEATR6, HEATR9, HEBP1, HEBP2, HECTD1, HECTD2, HECTD3, HECTD4, HECW1,
HECW2, HEG1, HELZ, HEPACAM, HEPH, HERC1, HERC2, HERC3, HERC4, HERC6, HERPUD1, HERPUD2, HES1, HES6, HEXA, HEXB, HEXD, HEXIM1, HEY1, HHEX, HHIP, HHIPL1, HID1, HIF1A, HIF1AN,
HIF3A, HIGD1A, HIGD1B, HIGD2A, HIKESHI, HILPDA, HINFP, HINT1, HINT2, HINT3, HIPK1, HIPK2, HIPK3, HIPK4, HIRIP3, HIVEP1, HIVEP2, HIVEP3, HJURP, HK1, HLA-B, HLA-C, HLA-DPA1, HLA-DPB1, HLA-DQA2,
HLA-DRA, HLA-E, HLA-F, HLA-G, HLF, HLTF, HM13, HMBOX1, HMG20A, HMG20B, HMGA1, HMGB1, HMGB2, HMGB3, HMGCL, HMGCS1, HMGN1, HMGN2, HMGN3, HMGN4, HMGXB4, HMOX1, HMOX2, HMX1, HMX3,
HNF1B, HNRNPA0, HNRNPA1, HNRNPA2B1, HNRNPA3, HNRNPAB, HNRNPC, HNRNPDL, HNRNPF, HNRNPH1, HNRNPH2, HNRNPH3, HNRNPK, HNRNPL, HNRNPLL, HNRNPM, HNRNPR, HNRNPU, HNRNPUL2, HOMER1, HOMER2, HOMER3, HOOK1, HOOK3, HOPX,
HORMAD1, HOXA5, HOXA7, HOXB3, HOXB8, HOXC13, HOXC8, HOXD1, HOXD11, HOXD9, HP, HP1BP3, HPCA, HPCAL1, HPCAL4, HPF1, HPRT1, HPS1, HPS3, HPS4, HPS6, HRH1, HRH2, HRH3, HRNR,
HS2ST1, HS3ST2, HS3ST4, HS6ST1, HSBP1, HSD17B1, HSD17B10, HSD17B12, HSD17B14, HSD17B4, HSD17B6, HSD17B8, HSD3B1, HSDL1, HSDL2, HSF1, HSF2, HSFX1, HSP90AA1, HSP90AB1, HSP90B1, HSPA12A, HSPA12B, HSPA13, HSPA1A,
HSPA1L, HSPA2, HSPA4, HSPA5, HSPA8, HSPA9, HSPB1, HSPBP1, HSPD1, HSPE1, HSPH1, HTATSF1, HTR1A, HTR1B, HTR2A, HTR3C, HTR5A, HTRA1, HTRA2, HTT, HUS1, HVCN1, HYAL1, HYCC2, HYI,
HYOU1, IARS1, IARS2, IBA57, IBSP, IBTK, ICA1, ICA1L, ICAM2, ICAM3, ICAM5, ICE1, ICMT, ID1, ID2, ID4, IDH1, IDH2, IDH3A, IDH3B, IDH3G, IDI1, IDS, IDUA, IER2,
IER3, IER5, IFFO2, IFI16, IFI27, IFI27L2, IFI6, IFIT1, IFIT2, IFIT3, IFITM2, IFNAR1, IFNAR2, IFNGR1, IFNGR2, IFRD1, IFT122, IFT172, IFT20, IFT22, IFT27, IFT38, IFT46, IFT52, IFT54,
IFT56, IFT57, IFT70B, IFT81, IGBP1, IGF1R, IGF2, IGF2R, IGFBP2, IGFBP3, IGFBP6, IGFBP7, IGHMBP2, IGSF11, IGSF21, IGSF8, IGSF9B, IHH, IK, IKBIP, IKBKB, IKBKG, IKZF4, IKZF5, IL17D,
IL17RA, IL17RB, IL17RC, IL18, IL18BP, IL1RAP, IL27, IL34, IL3RA, IL6, IL6ST, ILF2, ILF3, ILK, ILKAP, ILRUN, IMMT, IMP3, IMP4, IMPA1, IMPACT, IMPDH1, IMPDH2, INA, INCENP,
INF2, ING2, ING3, ING4, INHBA, INHBB, INIP, INKA2, INO80B, INO80D, INO80E, INPP1, INPP4A, INPP5A, INPP5D, INPP5E, INPP5F, INPP5J, INPP5K, INPPL1, INSIG2, INSM1, INSR, INTS10, INTS11,
INTS12, INTS13, INTS14, INTS15, INTS2, INTS3, INTS4, IP6K2, IPCEF1, IPO13, IPO5, IPO7, IPO8, IPO9, IPPK, IQCE, IQCJ, IQCK, IQGAP1, IQSEC1, IQSEC2, IQSEC3, IRAG1, IRAK1, IREB2,
IRF1, IRF2, IRF2BP1, IRF2BP2, IRF2BPL, IRF3, IRF9, IRS2, IRX1, IRX2, IRX5, ISCA1, ISCA2, ISCU, ISG20L2, ISLR2, ISOC1, ISOC2, ISY1, ISYNA1, ITCH, ITFG1, ITFG2, ITGA3, ITGA6,
ITGAV, ITGAX, ITGB1, ITGB4, ITGB8, ITM2A, ITM2B, ITM2C, ITPK1, ITPKA, ITPKB, ITPR1, ITPR2, ITPR3, ITPRID2, ITSN1, ITSN2, IVD, IVNS1ABP, IWS1, JADE2, JAG2, JAGN1, JAK1, JAK2,
JAM2, JAM3, JARID2, JCAD, JDP2, JKAMP, JMJD1C, JMJD4, JMJD6, JMJD7, JMJD8, JMY, JOSD1, JPH1, JPH3, JPH4, JPT1, JUN, JUNB, JUND, JUP, KALRN, KANK1, KANK3, KANSL1,
KANSL2, KANSL3, KARS1, KAT14, KAT2A, KAT2B, KAT5, KAT6A, KAT6B, KAT7, KAT8, KATNAL1, KATNB1, KAZN, KBTBD2, KBTBD4, KBTBD6, KBTBD7, KCMF1, KCNA1, KCNA2, KCNA3, KCNA4, KCNA5, KCNA6,
KCNAB1, KCNAB2, KCNAB3, KCNB1, KCNC1, KCNC2, KCNC3, KCNC4, KCND2, KCND3, KCNF1, KCNG1, KCNG2, KCNH1, KCNH2, KCNH3, KCNH4, KCNH7, KCNH8, KCNIP1, KCNIP2, KCNIP3, KCNIP4, KCNJ10, KCNJ2,
KCNJ3, KCNJ4, KCNJ9, KCNK1, KCNK9, KCNMA1, KCNMB4, KCNN2, KCNN3, KCNQ2, KCNQ3, KCNQ5, KCNS1, KCNS2, KCNT1, KCNV1, KCTD10, KCTD12, KCTD17, KCTD2, KCTD20, KCTD3, KCTD4, KCTD6, KCTD7,
KDELR1, KDELR2, KDM1A, KDM1B, KDM2A, KDM2B, KDM3B, KDM4A, KDM5A, KDM5B, KDM5C, KDM5D, KDM6B, KDSR, KEAP1, KHDC4, KHDRBS1, KHDRBS2, KHDRBS3, KHK, KHSRP, KIAA0319, KIAA0753, KIAA0930, KIAA1143,
KIAA1191, KIAA1217, KIAA1549, KIAA1549L, KIAA1586, KIAA1671, KIAA1755, KIAA1958, KIAA2013, KICS2, KIDINS220, KIF12, KIF13A, KIF13B, KIF17, KIF1A, KIF1B, KIF1C, KIF21A, KIF21B, KIF22, KIF26B, KIF2A, KIF3A, KIF3B,
KIF3C, KIF5A, KIF5B, KIF5C, KIFAP3, KIFBP, KIFC2, KIFC3, KIN, KIRREL3, KIT, KITLG, KLC1, KLC2, KLC4, KLF1, KLF10, KLF12, KLF13, KLF15, KLF16, KLF2, KLF3, KLF4, KLF6,
KLF7, KLF9, KLHDC10, KLHDC2, KLHDC3, KLHL11, KLHL12, KLHL2, KLHL22, KLHL24, KLHL26, KLHL28, KLHL3, KLHL30, KLHL5, KLHL7, KLHL8, KLK5, KLK6, KLK7, KLKB1, KM-PA-2, KMT2A, KMT2C, KMT2D,
KMT2E, KMT5B, KNCN, KNOP1, KNSTRN, KPLCE, KPNA1, KPNA3, KPNA4, KPNA5, KPNB1, KRABD3, KRABD4, KRAS, KRIT1, KRR1, KRT10, KRT40, KRT8, KRT81, KRT83, KRT8P11, KRTAP2-2, KRTCAP2, KSR2,
KTN1, KTN1-AS1, KXD1, KYAT1, L1CAM, L3HYPDH, L3MBTL2, L3MBTL3, LACTB, LAGE3, LAIR1, LAMB1, LAMB2, LAMP1, LAMP2, LAMP5, LAMTOR1, LAMTOR3, LAMTOR5, LANCL1, LANCL2, LAP3, LAPTM4A, LAPTM4B, LARGE1,
LARP1, LARP1B, LARP4, LARP4B, LARP6, LARS1, LARS2, LAS1L, LASP1, LATS1, LAYN, LCE1D, LCE3D, LCE3E, LCE5A, LCMT1, LCMT2, LCN8, LCOR, LCP2, LDB1, LDB2, LDHA, LDHB, LDHD,
LDLR, LDLRAP1, LDOC1, LEMD2, LEMD3, LENG8, LEO1, LEPR, LEPROTL1, LETM2, LGALS1, LGALS3BP, LGALS8, LGALS9, LGALSL, LGI1, LGI2, LGI3, LGI4, LGMN, LGR5, LHFPL2, LHFPL3, LHPP, LHX1,
LHX2, LHX6, LIFR, LIG1, LIG3, LIG4, LILRB5, LIMCH1, LIMD2, LIMK1, LIMS2, LIN28A, LIN7B, LIN7C, LIN9, LINC01465, LINC03124, LINGO1, LINGO2, LIPA, LIPE, LIX1, LIX1L, LLGL1, LLPH,
LMAN1, LMAN1L, LMAN2, LMBR1, LMBRD1, LMBRD2, LMF1, LMF2, LMNA, LMNB2, LMNTD2, LMO3, LMO4, LMO7, LMTK1, LMTK2, LMTK3, LNPEP, LNPK, LNX1, LOC100286914, LOC100996584, LOC389199, LONP1, LONP2,
LONRF1, LOXL1, LPCAT1, LPCAT2, LPCAT4, LPIN1, LPIN2, LPL, LRATD1, LRCH2, LRCH3, LRFN3, LRFN4, LRFN5, LRIF1, LRIG1, LRIG2, LRP1, LRP10, LRP11, LRP1B, LRP2, LRP3, LRP4, LRP6,
LRP8, LRPAP1, LRPPRC, LRR1, LRRC28, LRRC37A, LRRC37A3, LRRC37B, LRRC4, LRRC40, LRRC41, LRRC47, LRRC49, LRRC4B, LRRC4C, LRRC57, LRRC58, LRRC59, LRRC7, LRRC8A, LRRC8B, LRRC8D, LRRFIP1, LRRFIP2, LRRK1,
LRRN1, LRRN3, LRRN4, LRRN4CL, LRRTM1, LRRTM2, LRRTM3, LRRTM4, LRSAM1, LRTM2, LRWD1, LSAMP, LSG1, LSM1, LSM12, LSM14B, LSM2, LSM4, LSM7, LSS, LTA4H, LTAP1, LTBP3, LTBP4, LTBR,
LTC4S, LUC7L, LUC7L2, LUC7L3, LURAP1, LUZP1, LUZP2, LVRN, LY6E, LY6H, LYAR, LYG1, LYL1, LYPD1, LYPD5, LYPD6, LYPLA2, LYPLAL1, LYRM7, LYSET, LYSMD2, LYVE1, LZIC, LZTFL1, LZTR1,
LZTS1, M6PR, MACF1, MACIR, MACROH2A1, MACROH2A2, MAD2L2, MADD, MAEA, MAF, MAF1, MAFA, MAFB, MAGEB18, MAGED1, MAGED2, MAGED4B, MAGEE1, MAGI1, MAGI2, MAGI3, MAGT1, MAK, MAK16, MAL,
MALSU1, MAMDC4, MAML1, MAML2, MAMLD1, MAN1A2, MAN1B1, MAN1C1, MAN2A1, MAN2B1, MAN2C1, MANBAL, MANEAL, MANF, MANSC1, MAOA, MAP1A, MAP1B, MAP1LC3A, MAP1LC3B, MAP1S, MAP2, MAP2K1, MAP2K2, MAP2K4,
MAP2K5, MAP2K7, MAP3K10, MAP3K11, MAP3K12, MAP3K13, MAP3K2, MAP3K3, MAP3K4, MAP3K5, MAP3K7, MAP3K9, MAP4, MAP4K2, MAP4K3, MAP4K5, MAP6, MAP6D1, MAP7, MAP7D1, MAP7D2, MAPK1, MAPK10, MAPK12, MAPK13,
MAPK14, MAPK15, MAPK1IP1L, MAPK4, MAPK6, MAPK7, MAPK8, MAPK8IP1, MAPK8IP2, MAPK8IP3, MAPK9, MAPKAP1, MAPKAPK2, MAPKAPK3, MAPKAPK5, MAPKBP1, MAPRE1, MAPRE2, MAPRE3, MAPT, MARCHF2, MARCHF4, MARCHF5, MARCHF6, MARCHF7,
MARCHF8, MARCHF9, MARCKS, MARK1, MARK3, MARK4, MARS1, MAS1, MAST1, MAST2, MAST3, MAST4, MAT2A, MAT2B, MATK, MATN2, MATR3, MAVS, MAX, MAZ, MBD1, MBD2, MBD3, MBD4, MBD5,
MBD6, MBIP, MBNL1, MBNL2, MBOAT1, MBOAT2, MBOAT7, MBP, MBTPS1, MBTPS2, MC5R, MCAM, MCAT, MCCC1, MCEMP1, MCF2, MCF2L, MCF2L2, MCFD2, MCHR1, MCHR2, MCL1, MCM3AP, MCM4, MCM5,
MCMBP, MCOLN1, MCRIP2, MCTP1, MCUR1, MDC1, MDGA1, MDGA2, MDH1, MDH2, MDK, MDM2, MDM4, MDN1, ME1, ME2, ME3, MEA1, MEAF6, MECP2, MECR, MED1, MED10, MED11, MED12,
MED12L, MED13L, MED14, MED15, MED16, MED17, MED19, MED21, MED22, MED23, MED25, MED27, MED28, MED29, MED30, MED31, MED4, MED6, MED7, MED8, MED9, MEF2A, MEF2C, MEF2D, MEGF10,
MEGF8, MEGF9, MEIS3, MEN1, MEPCE, MERTK, MESD, MESP1, MEST, MET, METAP1, METAP2, METRN, METRNL, METTL13, METTL14, METTL16, METTL17, METTL23, METTL26, METTL3, METTL5, METTL6, METTL9, MEX3C,
MEX3D, MFAP1, MFAP3, MFAP3L, MFF, MFGE8, MFN1, MFN2, MFRP, MFSD1, MFSD11, MFSD12, MFSD6, MGAT1, MGAT2, MGAT3, MGAT4A, MGAT4B, MGAT5, MGAT5B, MGLL, MGP, MGRN1, MGST1, MGST2,
MGST3, MIA3, MIB1, MICAL1, MICAL2, MICAL3, MICOS10, MICOS13, MICU1, MICU3, MID2, MIDN, MIEF1, MIEF2, MIEN1, MIER1, MIER2, MIER3, MIF, MIGA1, MIGA2, MIIP, MIMS1, MIMS2, MINDY1,
MINDY2, MINDY3, MINPP1, MIOS, MIR9-1HG, MIS12, MKLN1, MKNK1, MKNK2, MKRN1, MKRN2, MLC1, MLF2, MLH1, MLH3, MLIP, MLLT1, MLLT10, MLLT11, MLLT6, MLNR, MLXIP, MLXIPL, MLYCD, MMAA,
MMAB, MMACHC, MMADHC, MMD, MMD2, MMGT1, MMP16, MMP17, MMP24, MMS19, MMUT, MN1, MNDA, MNT, MOAP1, MOB1A, MOB2, MOB3A, MOB4, MOBP, MOCS1, MOCS2, MOCS3, MOG, MON1A,
MON1B, MORC2, MORF4L1, MORF4L2, MORN4, MOSPD2, MOSPD3, MOXD1, MPC1, MPC2, MPDZ, MPHOSPH10, MPHOSPH6, MPHOSPH8, MPI, MPLKIP, MPND, MPP1, MPP2, MPPE1, MPPED2, MPRIP, MPST, MPV17, MPV17L2,
MPZL1, MRAP2, MRAS, MRC2, MRFAP1, MRFAP1L1, MRGBP, MRM1, MRM2, MRNIP, MRO, MROH1, MROH2B, MROH9, MRPL1, MRPL10, MRPL11, MRPL14, MRPL15, MRPL16, MRPL17, MRPL18, MRPL19, MRPL2, MRPL20,
MRPL21, MRPL23, MRPL24, MRPL28, MRPL3, MRPL32, MRPL34, MRPL35, MRPL36, MRPL37, MRPL38, MRPL39, MRPL4, MRPL40, MRPL41, MRPL42, MRPL44, MRPL45, MRPL46, MRPL47, MRPL48, MRPL49, MRPL50, MRPL51, MRPL52,
MRPL53, MRPL55, MRPL57, MRPL58, MRPL9, MRPS10, MRPS11, MRPS12, MRPS14, MRPS15, MRPS17, MRPS18A, MRPS18B, MRPS2, MRPS21, MRPS22, MRPS23, MRPS24, MRPS25, MRPS26, MRPS27, MRPS30, MRPS33, MRPS34, MRPS35,
MRPS5, MRPS6, MRPS7, MRS2, MRTFA, MRTO4, MSANTD3-TMEFF1, MSANTD4, MSH2, MSH3, MSH6, MSI1, MSI2, MSL2, MSL3, MSMO1, MSN, MSTO1, MT1A, MT1E, MT2A, MT3, MTA1, MTA2, MTA3,
MTARC1, MTCH1, MTCH2, MTCL1, MTCL3, MTDH, MTERF4, MTFMT, MTFR1L, MTG1, MTHFD1, MTHFR, MTIF2, MTIF3, MTMR10, MTMR12, MTMR14, MTMR2, MTMR3, MTMR4, MTMR6, MTMR7, MTMR9, MTNAP1, MTO1,
MTOR, MTPAP, MTPN, MTR, MTRF1L, MTRFR, MTRR, MTSS1, MTSS2, MTURN, MTUS1, MTX1, MUC2, MUL1, MUM1, MUS81, MUSK, MUSTN1, MUTYH, MVD, MX1, MXD3, MXD4, MXI1, MXRA8,
MYBBP1A, MYBPC1, MYC, MYCBP2, MYCN, MYD88, MYDGF, MYEF2, MYG1, MYH10, MYH11, MYH14, MYH9, MYL11, MYL12B, MYL6, MYL7, MYL9, MYLK, MYO10, MYO18A, MYO1B, MYO1C, MYO1D, MYO1E,
MYO5A, MYO6, MYO7B, MYO9A, MYO9B, MYOM2, MYOZ1, MYOZ3, MYPOP, MYRF, MYRIP, MYSM1, MYT1, MZB1, MZT2A, MZT2B, N4BP1, NAA16, NAA20, NAA38, NAA40, NAA50, NAA60, NAB1, NAB2,
NABP2, NACA, NACAD, NACC1, NACC2, NADK2, NAE1, NAF1, NAGA, NAGK, NAGLU, NAGPA, NAIP, NANOS1, NANS, NAP1L1, NAP1L2, NAP1L3, NAP1L4, NAP1L5, NAPA, NAPB, NAPG, NAPRT, NARF,
NARS1, NASP, NAT14, NAT9, NAV1, NAV2, NAV3, NAXD, NAXE, NBAS, NBEA, NBEAL1, NBL1, NBPF3, NCALD, NCAM1, NCAM2, NCAN, NCAPD2, NCAPH2, NCBP1, NCBP2, NCDN, NCEH1, NCK1,
NCK2, NCKAP1, NCKAP5L, NCLN, NCOA1, NCOA2, NCOA3, NCOA5, NCOA6, NCOA7, NCOR1, NCOR2, NCS1, NCSTN, NDE1, NDEL1, NDFIP1, NDFIP2, NDN, NDNF, NDRG1, NDRG2, NDRG3, NDRG4, NDST1,
NDST2, NDST3, NDUFA1, NDUFA10, NDUFA11, NDUFA2, NDUFA3, NDUFA5, NDUFA6, NDUFA7, NDUFA8, NDUFA9, NDUFAB1, NDUFAF3, NDUFAF6, NDUFB1, NDUFB10, NDUFB2, NDUFB4, NDUFB5, NDUFB7, NDUFB8, NDUFB9, NDUFC2, NDUFS1,
NDUFS2, NDUFS3, NDUFS4, NDUFS5, NDUFS6, NDUFS7, NDUFS8, NDUFV1, NDUFV2, NDUFV3, NEBL, NECAB1, NECAB2, NECAB3, NECAP1, NECAP2, NECTIN1, NECTIN2, NECTIN3, NEDD4L, NEDD8, NEFH, NEFM, NEGR1, NEK1,
NEK4, NEK6, NEK7, NEK9, NELFCD, NELFE, NELL1, NELL2, NEMF, NENF, NEO1, NES, NET1, NETO1, NETO2, NEU2, NEU4, NEURL1, NEUROD2, NEUROD6, NEUROG1, NEXMIF, NF1, NF2, NFASC,
NFAT5, NFATC1, NFATC3, NFE2L1, NFE2L2, NFIA, NFIB, NFIC, NFIX, NFKB1, NFKBIA, NFKBIB, NFRKB, NFX1, NFXL1, NFYA, NFYB, NFYC, NGDN, NGEF, NGFR, NHERF1, NHERF2, NHLRC2, NHP2,
NHSL1, NHSL3, NICN1, NIF3L1, NIFK, NIN, NINJ1, NIPA1, NIPA2, NIPAL2, NIPAL3, NIPBL, NIPSNAP1, NIPSNAP2, NISCH, NIT1, NIT2, NKAP, NKAPD1, NKD1, NKIRAS1, NKIRAS2, NKTR, NKX2-2, NKX2-3,
NKX6-1, NKX6-2, NKX6-3, NLGN2, NLGN3, NLGN4X, NLGN4Y, NLK, NMBR, NMD3, NME1, NME3, NME4, NME5, NME7, NMNAT2, NMRAL1, NMT1, NMT2, NNAT, NNT, NOA1, NOAZFP, NOB1, NOL10,
NOL12, NOL3, NOL4, NOL4L, NOL6, NOL7, NOL8, NOL9, NOLC1, NONO, NOP10, NOP14, NOP53, NOP56, NOPCHAP1, NOS1, NOSIP, NOTCH1, NOTCH2, NOTCH3, NOVA1, NOVA2, NOXO1, NPAS2, NPAS4,
NPAT, NPC1, NPC2, NPDC1, NPEPPS, NPIPA1, NPM1, NPM2, NPPB, NPPC, NPR2, NPRL2, NPRL3, NPTN, NPTX1, NPTX2, NPTXR, NPY, NPY1R, NQO1, NQO2, NR1D1, NR1D2, NR1H2, NR1I2,
NR2E1, NR2F1, NR2F2, NR2F6, NR3C1, NR3C2, NR4A1, NR4A2, NRAS, NRBP1, NRCAM, NRDC, NREP, NRG3, NRG4, NRGN, NRIP1, NRIP2, NRIP3, NRN1, NRSN1, NRSN2, NRXN1, NRXN2, NRXN3,
NSA2, NSD2, NSD3, NSF, NSFL1C, NSG1, NSG2, NSMAF, NSMCE1, NSMCE3, NSMCE4A, NSMF, NSRP1, NSUN2, NSUN4, NSUN5, NSUN6, NT5C2, NT5C3B, NT5DC2, NT5DC3, NTF4, NTHL1, NTMT1, NTN3,
NTRK2, NTRK3, NTSR2, NUBP1, NUBP2, NUCB1, NUCB2, NUCLEOLIN, NUDC, NUDCD3, NUDT1, NUDT11, NUDT12, NUDT14, NUDT15, NUDT16, NUDT18, NUDT21, NUDT3, NUDT4, NUDT9, NUFIP1, NUFIP2, NUMA1, NUMB,
NUMBL, NUP133, NUP153, NUP155, NUP188, NUP205, NUP210, NUP214, NUP50, NUP58, NUP62, NUP88, NUP93, NUP98, NUS1, NUTF2, NUTM2A, NUTM2F, NWD2, NXF1, NXPE3, NXPH1, NXPH2, NXPH3, NYAP1,
OAF, OARD1, OAS1, OAT, OAZ1, OAZ2, OBSCN-AS1, OBSL1, OCEL1, OCIAD1, OCRL, ODC1, ODF2, OGA, OGDH, OGDHL, OGFOD1, OGFR, OGFRL1, OGG1, OGT, OLFM1, OLFM2, OLFM3, OLIG1,
OLIG2, OLR1, OMA1, OPA1, OPA3, OPALIN, OPCML, OPHN1, OPN3, OPRL1, OPTN, OR10G3, OR10G7, OR13J1, OR1K1, OR2L13, OR56B4, OR5A1, ORAI1, ORAI2, ORC3, ORC4, ORC5, ORMDL2, ORMDL3,
OS9, OSBP, OSBP2, OSBPL1A, OSBPL2, OSBPL5, OSBPL6, OSBPL8, OSBPL9, OSCP1, OSGIN2, OSR1, OSTC, OSTF1, OSTM1, OTOS, OTUB1, OTUD3, OTUD5, OTUD6B, OTUD7A, OTUD7B, OVOL1, OXA1L, OXCT1,
OXNAD1, OXR1, OXT, P2RX7, P2RY1, P2RY12, P4HB, PA2G4, PAAF1, PABIR2, PABIR3, PABPC1, PABPC1L, PABPC1L2A, PABPC4, PABPN1, PACC1, PACRGL, PACS1, PACS2, PACSIN1, PACSIN2, PACSIN3, PADI2, PAF1,
PAFAH1B1, PAFAH1B2, PAFAH1B3, PAGE1, PAGR1, PAICS, PAIP1, PAIP2, PAIP2B, PAK1, PAK1IP1, PAK2, PAK3, PAK4, PAK5, PAK6, PALM, PALM2AKAP2, PALS1, PALS2, PAM, PAN3, PANK2, PANK3, PANK4,
PANX1, PANX2, PAPOLB, PAPOLG, PAPSS1, PAQR3, PAQR4, PAQR6, PAQR7, PAQR8, PARD6A, PARK7, PARL, PARM1, PARN, PARP1, PARP10, PARP4, PARP6, PARP8, PARVA, PATL1, PAX6, PAXBP1, PAXIP1,
PAXX, PBRM1, PBX1, PBX2, PBXIP1, PCBD1, PCBP1, PCBP2, PCBP4, PCCB, PCDH1, PCDH10, PCDH11X, PCDH11Y, PCDH17, PCDH19, PCDH20, PCDH7, PCDH8, PCDH9, PCDHAC2, PCDHB10, PCDHB12, PCDHB13, PCDHB14,
PCDHB15, PCDHB16, PCDHB2, PCDHB3, PCDHB4, PCDHB6, PCDHB7, PCED1A, PCGF1, PCGF2, PCGF5, PCID2, PCIF1, PCLO, PCM1, PCMT1, PCMTD1, PCNA, PCNP, PCNT, PCNX1, PCNX4, PCOLCE, PCP4, PCSK1,
PCSK1N, PCSK2, PCSK6, PCSK7, PCYOX1, PCYOX1L, PCYT1A, PCYT1B, PDAP1, PDCD10, PDCD11, PDCD2L, PDCD4, PDCD5, PDCD6, PDCD6IP, PDCD7, PDCL, PDCL3, PDE12, PDE1A, PDE1B, PDE1C, PDE2A, PDE4A,
PDE4B, PDE4D, PDE6A, PDE6B, PDE6D, PDE7A, PDE7B, PDE8A, PDE8B, PDGFB, PDGFRA, PDGFRB, PDHA1, PDHB, PDHX, PDIA3, PDIK1L, PDK1, PDK2, PDK3, PDK4, PDLIM5, PDLIM7, PDP1, PDP2,
PDPK1, PDPN, PDPR, PDS5A, PDS5B, PDXDC1, PDXK, PDYN, PDZD11, PDZD2, PDZD4, PDZD8, PDZRN3, PEA15, PEAK1, PEF1, PEG10, PEG3, PELI1, PELI3, PELP1, PEMT, PENK, PEPD, PER1,
PER2, PER3, PES1, PEX1, PEX10, PEX11B, PEX13, PEX14, PEX16, PEX19, PEX26, PEX3, PEX5, PEX5L, PFAS, PFDN1, PFDN2, PFDN5, PFDN6, PFKFB2, PFKFB3, PFKFB4, PFKL, PFKM, PFKP,
PFN2, PGAM1, PGAM2, PGAP1, PGAP3, PGAP4, PGAP6, PGBD5, PGD, PGGT1B, PGK1, PGLS, PGM1, PGM2L1, PGM3, PGPEP1, PGRMC1, PGRMC2, PGS1, PHACTR1, PHACTR3, PHAX, PHB1, PHB2, PHC1,
PHC2, PHC3, PHF1, PHF10, PHF12, PHF13, PHF14, PHF19, PHF2, PHF20, PHF21A, PHF23, PHF24, PHF3, PHF6, PHF7, PHF8, PHGDH, PHIP, PHKA1, PHKB, PHKG2, PHLDA1, PHLDA2, PHLDA3,
PHLDB1, PHLPP1, PHLPP2, PHPT1, PHRF1, PHYH, PHYHD1, PHYHIP, PHYKPL, PI4KA, PI4KB, PIANP, PIAS1, PIAS2, PIAS4, PICALM, PICK1, PID1, PIDD1, PIEZO2, PIGA, PIGC, PIGF, PIGH, PIGK,
PIGM, PIGO, PIGQ, PIGS, PIGT, PIGU, PIGV, PIGW, PIGX, PIGZ, PIH1D1, PIK3C2A, PIK3C2B, PIK3C3, PIK3CA, PIK3CB, PIK3CD-AS1, PIK3IP1, PIK3R1, PIK3R2, PIK3R3, PIK3R4, PIKFYVE, PILRA, PILRB,
PIM2, PIN1, PIN4, PINK1, PIP4K2A, PIP4K2B, PIP4K2C, PIP4P1, PIP4P2, PIP5K1A, PIP5K1B, PIP5K1C, PIPOX, PISD, PITHD1, PITPNA, PITPNM1, PITPNM2, PITPNM3, PITRM1, PIWIL4, PJA1, PJA2, PKD1, PKD2,
PKIA, PKM, PKN1, PKN2, PKN3, PKNOX2, PKP2, PKP4, PLA2G12A, PLA2G15, PLA2G4C, PLA2G6, PLAA, PLAAT3, PLAAT4, PLAT, PLBD2, PLCB1, PLCD1, PLCD3, PLCG1, PLCH1, PLCL1, PLCL2, PLD1,
PLD3, PLD4, PLD6, PLEC, PLEKHA1, PLEKHA2, PLEKHA3, PLEKHA5, PLEKHA6, PLEKHB1, PLEKHB2, PLEKHF2, PLEKHG3, PLEKHG5, PLEKHH1, PLEKHJ1, PLEKHM2, PLEKHM3, PLEKHO1, PLEKHO2, PLIN1, PLLP, PLOD1, PLOD3, PLP1,
PLP2, PLPBP, PLPP1, PLPP3, PLPP5, PLPP7, PLRG1, PLS3, PLTP, PLXDC1, PLXDC2, PLXNA1, PLXNA2, PLXNA3, PLXNA4, PLXNB1, PLXNB3, PLXNC1, PLXND1, PMEPA1, PMM1, PMP2, PMP22, PMPCA, PMPCB,
PMVK, PNCK, PNISR, PNKD, PNMA1, PNMA2, PNMA5, PNMA6A, PNMA8A, PNMA8B, PNMT, PNN, PNO1, PNPLA2, PNPLA6, PNPLA7, PNPLA8, PNPO, PNPT1, PNRC1, PNRC2, POC1B, PODXL, PODXL2, POFUT2,
POFUT3, POFUT4, POGK, POGLUT1, POGZ, POLA1, POLD2, POLD4, POLDIP3, POLE3, POLE4, POLG, POLI, POLK, POLM, POLR1A, POLR1C, POLR1E, POLR1G, POLR2A, POLR2B, POLR2C, POLR2E, POLR2F, POLR2G,
POLR2H, POLR2I, POLR2J, POLR2K, POLR2L, POLR3A, POLR3B, POLR3C, POLR3D, POLR3E, POLR3GL, POLR3H, POLRMT, POM121, POMGNT1, POMGNT2, POMP, POMT1, POMT2, POMZP3, PON2, POP7, POPDC2, POPDC3, POR,
PORCN, POTEI, POU2F1, POU3F1, POU3F4, PP2D1, PPA1, PPAN-P2RY11, PPARD, PPARGC1A, PPARGC1B, PPCDC, PPCS, PPDPF, PPFIA1, PPFIA3, PPFIA4, PPFIBP1, PPFIBP2, PPHLN1, PPIA, PPIB, PPID, PPIE, PPIF,
PPIG, PPIH, PPIL1, PPIL2, PPIL4, PPIP5K1, PPIP5K2, PPM1A, PPM1B, PPM1D, PPM1E, PPM1F, PPM1G, PPM1H, PPM1J, PPM1K, PPM1L, PPM1M, PPME1, PPP1CA, PPP1CB, PPP1R10, PPP1R11, PPP1R12A, PPP1R12B,
PPP1R12C, PPP1R13B, PPP1R14A, PPP1R14B, PPP1R14D, PPP1R15A, PPP1R15B, PPP1R16A, PPP1R16B, PPP1R18, PPP1R1A, PPP1R2, PPP1R21, PPP1R26, PPP1R35, PPP1R36, PPP1R37, PPP1R3A, PPP1R3C, PPP1R8, PPP1R9A, PPP2CA, PPP2CB, PPP2R1A, PPP2R1B,
PPP2R2A, PPP2R2B, PPP2R2C, PPP2R2D, PPP2R5A, PPP2R5B, PPP2R5C, PPP2R5D, PPP2R5E, PPP3CA, PPP3CB, PPP3R2, PPP4C, PPP4R1, PPP4R2, PPP4R3B, PPP4R4, PPP5C, PPP6C, PPP6R3, PPRC1, PPT1, PPTC7, PPWD1, PPY,
PQBP1, PRADC1, PRAF2, PRAG1, PRAM1, PRAP1, PRCC, PRCP, PRDM10, PRDM2, PRDM4, PRDM8, PRDX1, PRDX3, PRDX4, PRDX5, PRDX6, PREB, PRELID3B, PREP, PREPL, PREX2, PRH1, PRICKLE1, PRICKLE4,
PRKAA1, PRKAA2, PRKAB1, PRKAB2, PRKACA, PRKACB, PRKACG, PRKAG1, PRKAG2, PRKAR1A, PRKAR2A, PRKAR2B, PRKCA, PRKCB, PRKCD, PRKCE, PRKCG, PRKCI, PRKCQ, PRKCSH, PRKCZ, PRKDC, PRKRA, PRKRIP1, PRKX,
PRM2, PRMT1, PRMT2, PRMT5, PRMT6, PRNP, PROCA1, PRODH, PROK2, PROSER3, PROX1, PRP4K, PRPF18, PRPF19, PRPF3, PRPF31, PRPF38B, PRPF39, PRPF4, PRPF40B, PRPF6, PRPF8, PRPS1, PRPS2, PRPSAP1,
PRPSAP2, PRR12, PRR13, PRR14, PRR14L, PRR18, PRR3, PRR30, PRR4, PRR7, PRRC1, PRRC2B, PRRC2C, PRRG1, PRRG3, PRRT2, PRRT3, PRSS54, PRSS8, PRTG, PRUNE1, PRUNE2, PRXL2B, PSAP, PSAT1,
PSD, PSD2, PSD3, PSD4, PSEN1, PSEN2, PSENEN, PSG11, PSIP1, PSKH1, PSMA1, PSMA3, PSMA4, PSMA5, PSMA6, PSMA7, PSMB1, PSMB10, PSMB2, PSMB3, PSMB4, PSMB5, PSMB6, PSMB7, PSMC1,
PSMC2, PSMC3, PSMC3IP, PSMC4, PSMC5, PSMC6, PSMD10, PSMD11, PSMD12, PSMD13, PSMD14, PSMD2, PSMD3, PSMD4, PSMD5, PSMD7, PSMD8, PSME1, PSME2, PSME3, PSME3IP1, PSME4, PSMF1, PSMG1, PSMG3,
PSPC1, PSRC1, PTBP1, PTBP2, PTBP3, PTCD3, PTCH1, PTCHD3, PTDSS1, PTDSS2, PTEN, PTER, PTGDS, PTGER1, PTGES, PTGES2, PTGES3, PTGES3L-AARSD1, PTGFRN, PTGIR, PTGR1, PTGR2, PTGS1, PTGS2, PTH1R,
PTK2, PTK2B, PTMA, PTMS, PTN, PTOV1, PTP4A1, PTP4A2, PTPA, PTPDC1, PTPMT1, PTPN1, PTPN11, PTPN12, PTPN13, PTPN14, PTPN18, PTPN21, PTPN23, PTPN3, PTPN4, PTPN5, PTPN6, PTPN9, PTPRA
